increased protein phosphorylation during amino acid starvation
Schizosaccharomyces pombe, PomBase single-locus phenotype annotations

A cellular process phenotype observed in the vegetative growth phase of the life cycle in which the phosphorylation of one or more specific proteins, or of specific protein sites, occurs to a greater extent than normal when a cell is subject to amino acid starvation.

Identifier: FYPO:0007907
Parent terms: is a increased protein phosphorylation during vegetative growth

Genes whose perturbation gives this phenotype (3):
- bhd1 (folliculin bhd1): bhd1delta (deletion, Western blot assay) PMID:28656962; bhd1delta (deletion, Western blot assay) PMID:34805795
- fnp1 (folliculin complex subunit fnp1): fnp1delta (deletion, Western blot assay) PMID:34805795
- ypt71 (GTPase Ypt71): ypt71delta (deletion, Western blot assay) PMID:28656962
